YTHDC2
Homo sapiens, miEAA, NPInter mature

microRNAs (15):
hsa-miR-148b-3p, hsa-miR-16-1-3p, hsa-miR-181b-3p, hsa-miR-217-5p, hsa-miR-22-3p, hsa-miR-224-5p, hsa-miR-30b-3p, hsa-miR-33a-3p, hsa-miR-33b-3p, hsa-miR-382-5p, hsa-miR-4262, hsa-miR-4269, hsa-miR-505-3p, hsa-miR-9-5p, hsa-miR-96-5p
